GO term: dUDP biosynthetic process
Species: Rattus norvegicus
Database: Gene Ontology annotations
Description: The chemical reactions and pathways resulting in the formation of dUDP, deoxyuridine diphosphate (2'-deoxy-5'-uridylyl phosphate).
Identifier: GO:0006227
Synonyms: dUDP anabolism; dUDP biosynthesis; dUDP formation; dUDP synthesis
Parent terms: is a deoxyribonucleoside diphosphate biosynthetic process; is a pyrimidine deoxyribonucleoside diphosphate biosynthetic process; is a pyrimidine deoxyribonucleotide biosynthetic process; is a dUDP metabolic process
Aspect: biological process
Evidence codes: IBA biological aspect of ancestor; IDA direct assay

Genes annotated directly (2):
- Cmpk1 (cytidine/uridine monophosphate kinase 1): involved in, IDA PMID:192455
- Cmpk2 (cytidine/uridine monophosphate kinase 2): involved in, IDA PMID:192455; IBA
